Organism: Mus musculus
Source: MSigDB 2026.2.Mm, Mammalian Phenotype Ontology

Members (5):
- Ccdc3 (coiled-coil domain containing 3)
- Dusp1 (dual specificity phosphatase 1)
- Gcgr (glucagon receptor)
- Mark2 (MAP/microtubule affinity regulating kinase 2)
- Nr2c2 (nuclear receptor subfamily 2, group C, member 2)

Gene list: MP_DECREASED_SUSCEPTIBILITY_TO_AGE_RELATED_HEPATIC_STEATOSIS
less likely than normal to develop hepatic steatosis that is progressive with age
Exact source: MP:0031270
